Gene set: neuron projection arborization
Species: Homo sapiens
Database: Harmonizome dataset GO Biological Process Annotations 2023
Link: http://amigo.geneontology.org/amigo/term/GO_0140058
Set type: biological process
Association: gene-biological process associations from curated gene annotations
Measurement: association by literature curation

Genes (8):
CHRNA7, LRP2, NLGN1, PHACTR1, PTN, ROCK1, SSNA1, ZNF365
